familial chronic myelocytic leukemia-like syndrome
Rattus norvegicus, Rat Genome Database disease ontology annotations

A chronic myeloid leukemia characterized by chronic myelocytic leukemia in early infancy and absence of the BCR/ABL fusion gene (Philadelphia chromosome).

Identifier: DOID:0060761
Synonyms: Cml-Like Syndrome, Familial
Parent terms: is a chronic myeloid leukemia; is a Hereditary Neoplastic Syndromes
Evidence codes: ISS sequence or structural similarity

Genes annotated directly (1):
- Irf8 (interferon regulatory factor 8): ISS from MouseDO
